pyrimidine ribonucleotide biosynthetic process
Aspergillus nidulans FGSC A4, Gene Ontology annotations

The chemical reactions and pathways resulting in the formation of a pyrimidine ribonucleotide, a compound consisting of nucleoside (a pyrimidine base linked to a ribose sugar) esterified with a phosphate group at either the 3' or 5'-hydroxyl group of the sugar.

Identifier: GO:0009220
Synonyms: pyrimidine ribonucleotide anabolism; pyrimidine ribonucleotide biosynthesis; pyrimidine ribonucleotide formation; pyrimidine ribonucleotide synthesis
Parent terms: is a pyrimidine nucleotide biosynthetic process; is a pyrimidine ribonucleotide metabolic process; is a ribonucleotide biosynthetic process
Child terms with annotated genes: UMP biosynthetic process (7); UDP biosynthetic process (1); UTP biosynthetic process (1); CTP biosynthetic process (2); pyrimidine ribonucleotide salvage (1); CDP biosynthetic process (1)
Aspect: biological process
Evidence codes: IBA biological aspect of ancestor

Genes annotated directly (1):
- ANIA_05909 (protein pyrE): involved in, IBA

Further genes annotated to more specific terms (9):
- ANIA_00490 (putative CTP synthase)
- ANIA_00919 (uncharacterized protein)
- ANIA_05884 (orotate phosphoribosyltransferase pyrF)
- ANIA_07502 (uridine kinase family protein)
- ANIA_10131 (dihydroorotase)
- pyrABCN
- pyrG (orotidine-5'-phosphate decarboxylase pyrG)
- swoH
- ura6 (uridylate kinase ura6)
